ALOX12P2 (Homo sapiens): relations recorded in curated interaction databases

ALOX12P2 interacts with HNRNPH1 (BioGRID) [PMID 26760575].